# WAY-330834

Organism: Homo sapiens
Source: Probes & Drugs

Targets (4):
- HPGD (15-hydroxyprostaglandin dehydrogenase): biochemical pActivity 4.45
- ALDH1A1 (aldehyde dehydrogenase 1 family member A1): biochemical pActivity 4.4
- LMNA (lamin A/C): biochemical pActivity 4.9
- NPSR1 (neuropeptide S receptor 1): biochemical pActivity 8.0
